# histidyl-tRNA aminoacylation

Organism: Dictyostelium discoideum
Source: Gene Ontology annotations
Aspect: biological process
Evidence codes: IBA biological aspect of ancestor; IEA electronic annotation; ISS sequence or structural similarity

The process of coupling histidine to histidyl-tRNA, catalyzed by histidyl-tRNA synthetase. The histidyl-tRNA synthetase is a class-II synthetase. The activated amino acid is transferred to the 3''-OH group of a histidine-accetping tRNA.

Genes annotated directly (2):
- hisS (histidine-tRNA ligase): acts upstream of or within, ISS | involved in, IEA; IBA
- mhisS (histidine-tRNA ligase): acts upstream of or within, ISS | involved in, IEA; IBA

Identifier: GO:0006427
Parent terms: is a tRNA aminoacylation for protein translation
